Organism: Mus musculus
Source: RegNetwork

Targets (26):
Arid1a, Arid1b, Ccna2, Ccnd1, Cdk1, Cdk2, Cdkn1a, Cul1, Dyrk1a, E2f1, E2f4, Lin37, Lin54, Lin9, Mybl2, Myc, Pcna, Rbbp4, Rbl1, Rbl2, Skp2, Smad2, Smad3, Smad4, Tfdp2,
Top2a

Regulator: E2f5 (E2F transcription factor 5)
